Organism: Homo sapiens
Source: miEAA, miRTarBase mature

microRNAs (17):
hsa-miR-1180-3p, hsa-miR-122b-5p, hsa-miR-183-5p, hsa-miR-21-5p, hsa-miR-218-5p, hsa-miR-3140-3p, hsa-miR-3156-3p, hsa-miR-34a-5p, hsa-miR-3606-5p, hsa-miR-3617-5p, hsa-miR-4301, hsa-miR-532-3p, hsa-miR-641, hsa-miR-6831-3p, hsa-miR-7106-3p, hsa-miR-877-3p, hsa-miR-921

microRNA set: THOC2
